PC(24:1(15Z)/18:3(9Z,12Z,15Z))
Homo sapiens, Harmonizome dataset HMDB Metabolites of Enzymes

Link: http://www.hmdb.ca/metabolites/HMDB08798
Set type: metabolite
Association: protein-metabolite associations by manual literature curation
Measurement: association by literature curation

Genes (77):
PTDSS1, PITPNB, PLA2G15, PCTP, PLA2G3, PLSCR4, PLA2G2D, ATP8A1, LYPLA2, LPCAT1, PLB1, ATP11A, PLA2G12B, PLSCR2, ATP8B3, PLSCR3, PLA2G4D, PLA2G12A, PLA2G6, LPCAT2, PITPNM3, PLD4, PITPNM1, LRAT, PCYT1A,
PLA2G4B, PLA2G4F, APOA5, CHPT1, LYPLA1, PEBP4, PLA2G4E, PLSCR5, PITPNM2, PLA2G2C, ATP9A, PLD3, PLA2G4C, PLSCR1, LPCAT3, ATP8B4, PLD6, PLA2G1B, ATP8B1, CHKA, PEBP1, PLA2G2E, ATP11B, PLA2G2A, PLTP,
PNPLA6, ATP8B2, SCGB1A1, SGMS2, ATP11C, SGMS1, PLCD3, ATP10D, LCAT, BDH1, PITPNA, PLA2G4A, PLA2G10, ABCB4, ATP10A, PEMT, PLD2, CLC, ATP10B, PLA2G2F, MOGAT2, CEPT1, PLA2G5, PCYT1B, PLD1,
ARFGAP1, ATP8A2
